Organism: Homo sapiens
Source: Probes & Drugs

Targets (5):
- CLK2 (CDC like kinase 2): biochemical pActivity 6.34
- GSK3A (glycogen synthase kinase 3 alpha): biochemical pActivity 6.24
- GSK3B (glycogen synthase kinase 3 beta): biochemical pActivity 6.79
- SLK (STE20 like kinase): inhibitor; biochemical pActivity 5.86
- STK10 (serine/threonine kinase 10): biochemical pActivity 6.12

Compound: SB-342411
